NONHSAG047420
Homo sapiens, miEAA, NPInter mature

microRNAs (10):
hsa-miR-4262, hsa-miR-429, hsa-miR-371a-3p, hsa-miR-200c-3p, hsa-miR-200b-5p, hsa-miR-27b-3p, hsa-miR-543, hsa-miR-181b-3p, hsa-miR-494-3p, hsa-miR-7-2-3p
